SNRPN (Homo sapiens): relations recorded in curated interaction databases

SNRPN interacts with AAR2 (BioGRID) [PMID 28515276, 33961781]; ACE2 (BioGRID) [PMID 36057605]; ADAR (BioGRID) [PMID 18362360]; AGR2 (BioGRID) [PMID 30575818]; AKAP7 (IntAct/BioGRID) [PMID 28514442, 33961781]; AQR (IntAct/BioGRID) [PMID 28514442, 33961781]; ARL4D (IntAct/BioGRID/HPRD) [PMID 16169070]; BAG4 (BioGRID) [PMID 34133714]; BCAS2 (BioGRID) [PMID 33961781]; BUD31 (IntAct/BioGRID) [PMID 28514442, 33961781]; CCDC12 (IntAct/BioGRID) [PMID 28514442, 33961781]; CD2BP2 (IntAct/BioGRID) [PMID 15105431, 28514442, 28561026, 33961781, 34133714]; CDC40 (IntAct/BioGRID) [PMID 28514442, 33961781]; CDC42 (BioGRID) [PMID 31871319]; CEP55 (BioGRID) [PMID 34133714]; CFTR (IntAct) [PMID 35156780, 36012204]; CLEC16A (BioGRID) [PMID 36538041]; CLK2 (IntAct) [PMID 21988832]; CLNS1A (IntAct/BioGRID/HPRD) [PMID 11713266, 28514442, 33961781]; CMTR2 (IntAct/BioGRID) [PMID 28514442, 33961781]; COG8 (HPRD) [PMID 11149922]; COIL (IntAct/BioGRID) [PMID 28514442, 33961781]; COPRS (IntAct/BioGRID) [PMID 28514442, 33961781]; CRBN (BioGRID) [PMID 26990986]; CRNKL1 (IntAct/BioGRID) [PMID 28514442, 33961781].
SNRPN interacts with CRTAP (IntAct/BioGRID) [PMID 28514442, 33961781]; CSTF1 (IntAct/BioGRID) [PMID 28514442, 33961781]; CTBP1 (IntAct/BioGRID) [PMID 24722188, 34133714]; CUL4B (BioGRID) [PMID 28225217]; CWF19L2 (IntAct/BioGRID) [PMID 28514442, 33961781]; CYLD (BioGRID) [PMID 27591049]; DDX20 (BioGRID/HPRD) [PMID 10725331, 11149922, 11713266, 33961781]; DDX23 (IntAct/BioGRID) [PMID 28514442, 33961781]; DHX35 (IntAct/BioGRID) [PMID 28514442, 33961781]; DHX9 (HPRD) [PMID 11149922]; DMRTB1 (BioGRID) [PMID 34133714]; DOT1L (BioGRID) [PMID 35850772]; DPP8 (IntAct/BioGRID) [PMID 28514442, 33961781]; EAPP (IntAct/BioGRID) [PMID 28514442, 33961781]; EFTUD2 (IntAct/BioGRID/HPRD) [PMID 12456665, 28514442, 28515276, 33961781]; EIF4B (BioGRID) [PMID 29228324]; EIF4ENIF1 (BioGRID) [PMID 34133714]; ELOC (IntAct) [PMID 17353931]; EPB41L3 (IntAct/BioGRID) [PMID 28514442, 33961781]; ESR1 (BioGRID) [PMID 26487511]; ESS2 (IntAct/BioGRID) [PMID 28514442, 33961781]; EXOSC8 (BioGRID) [PMID 34133714]; EZH2 (BioGRID) [PMID 24457600]; FARP1 (IntAct/BioGRID) [PMID 28514442, 33961781]; FBL (HPRD) [PMID 12244096].
SNRPN interacts with FUS (IntAct) [PMID 23681068]; GAN (BioGRID) [PMID 26460568]; GEMIN2 (IntAct/BioGRID/HPRD) [PMID 10725331, 11149922, 11713266, 18984161, 28514442, 33961781]; GEMIN4 (IntAct/BioGRID/HPRD) [PMID 10725331, 11713266, 17353931, 33961781]; GEMIN5 (IntAct/BioGRID) [PMID 28514442, 33961781]; GEMIN6 (BioGRID) [PMID 33961781]; GEMIN8 (IntAct/BioGRID) [PMID 28514442, 33961781]; GIGYF2 (IntAct) [PMID 16120600]; GPATCH1 (IntAct/BioGRID) [PMID 28514442, 33961781]; GPATCH11 (IntAct/BioGRID) [PMID 28514442, 33961781]; GTF2B (HPRD) [PMID 11149922]; GTF2I (BioGRID) [PMID 18662664]; H2BC3 (BioGRID) [PMID 27248496]; H4C1 (BioGRID) [PMID 27248496, 30804502]; H4C11 (BioGRID) [PMID 27248496, 30804502]; H4C12 (BioGRID) [PMID 27248496, 30804502]; H4C13 (BioGRID) [PMID 27248496, 30804502]; H4C14 (BioGRID) [PMID 27248496, 30804502]; H4C15 (BioGRID) [PMID 27248496, 30804502]; H4C16 (BioGRID) [PMID 27248496, 30804502]; H4C2 (BioGRID) [PMID 27248496, 30804502]; H4C3 (BioGRID) [PMID 27248496, 30804502]; H4C4 (BioGRID) [PMID 27248496, 30804502]; H4C5 (BioGRID) [PMID 27248496, 30804502]; H4C6 (BioGRID) [PMID 27248496, 30804502].
SNRPN interacts with H4C8 (BioGRID) [PMID 27248496, 30804502]; H4C9 (BioGRID) [PMID 27248496, 30804502]; HCFC1 (BioGRID/HPRD) [PMID 12456665]; HEXIM1 (BioGRID) [PMID 29845934]; HTATSF1 (IntAct/BioGRID) [PMID 17353931, 28514442, 33961781]; IBTK (IntAct) [PMID 17353931]; ISY1 (IntAct/BioGRID) [PMID 28514442]; KEAP1 (IntAct/BioGRID) [PMID 21988832]; KHDRBS1 (IntAct) [PMID 20186123]; LARP7 (BioGRID) [PMID 26725010, 29845934]; LIN28A (IntAct) [PMID 34816099]; LRIF1 (BioGRID/HPRD) [PMID 16169070]; LSM11 (IntAct/BioGRID) [PMID 28514442, 33961781]; LSM2 (IntAct/BioGRID) [PMID 28514442, 33961781]; LSM4 (IntAct/BioGRID) [PMID 17353931, 28514442, 33961781]; LSM5 (BioGRID) [PMID 33961781]; LSM6 (IntAct/BioGRID) [PMID 28514442]; LSM8 (IntAct/BioGRID) [PMID 28514442, 33961781]; MAFG (IntAct/BioGRID) [PMID 21988832]; MAPK14 (IntAct/BioGRID) [PMID 31980649]; MAPT (IntAct) [PMID 35063084]; MEN1 (BioGRID) [PMID 35850772]; MEPCE (IntAct/BioGRID) [PMID 17643375, 28514442, 29845934, 33961781]; MTCL3 (BioGRID) [PMID 33961781]; MYC (BioGRID) [PMID 36424410].
SNRPN interacts with NCL (BioGRID) [PMID 27049334]; NOL7 (IntAct/BioGRID) [PMID 28514442, 33961781]; NTRK1 (BioGRID) [PMID 25921289]; P3H1 (BioGRID) [PMID 33961781]; PAGE4 (BioGRID) [PMID 32698014]; PAK4 (IntAct) [PMID 29100370]; PAXBP1 (IntAct/BioGRID) [PMID 28514442, 33961781]; PDCD7 (IntAct/BioGRID) [PMID 28514442, 33961781]; PIH1D1 (BioGRID) [PMID 28515276]; PLEKHA4 (BioGRID) [PMID 31091453]; PRKRIP1 (IntAct/BioGRID) [PMID 28514442, 33961781]; PRMT5 (IntAct/BioGRID/HPRD) [PMID 11713266, 28514442, 33961781]; PRPF3 (IntAct/BioGRID/HPRD) [PMID 12456665, 17353931, 28514442, 33961781]; PRPF31 (IntAct/BioGRID) [PMID 28514442, 33961781]; PRPF4 (IntAct/BioGRID) [PMID 28514442, 33961781]; PRPF6 (IntAct/BioGRID) [PMID 28514442, 33961781]; PRPF8 (IntAct/BioGRID) [PMID 28514442, 28515276, 33961781]; RAB5A (IntAct/BioGRID) [PMID 31980649]; RAC1 (BioGRID) [PMID 31871319]; RAC2 (BioGRID) [PMID 31871319]; RAC3 (BioGRID) [PMID 31871319]; RBFOX1 (IntAct/BioGRID) [PMID 24722188]; RBM42 (IntAct/BioGRID) [PMID 28514442]; RBMY1A1 (HPRD) [PMID 11149922]; RBMY1C (HPRD) [PMID 11149922].
SNRPN interacts with RBPMS (BioGRID) [PMID 34133714]; RC3H1 (BioGRID) [PMID 30209976]; RC3H2 (BioGRID) [PMID 30209976]; RCHY1 (BioGRID) [PMID 34091597]; REST (BioGRID) [PMID 27976729]; RHOA (BioGRID) [PMID 31871319]; RHOB (BioGRID) [PMID 31871319]; RHOF (BioGRID) [PMID 31871319]; RHOG (BioGRID) [PMID 31871319]; RHOJ (BioGRID) [PMID 31871319]; RHOV (BioGRID) [PMID 31871319]; RIF1 (IntAct) [PMID 16169070]; RIOK1 (IntAct/BioGRID) [PMID 21081503, 28514442, 33961781]; RND2 (BioGRID) [PMID 31871319]; RND3 (BioGRID) [PMID 31871319]; RNF113A (BioGRID) [PMID 35819319]; RNF2 (BioGRID) [PMID 24457600]; RNPC3 (IntAct/BioGRID) [PMID 28514442, 33961781]; SART1 (BioGRID) [PMID 33961781]; SART3 (IntAct/BioGRID) [PMID 28514442, 33961781]; SF3A1 (IntAct/BioGRID) [PMID 28514442, 33961781]; SF3A2 (IntAct/BioGRID) [PMID 28514442, 33961781]; SF3A3 (IntAct/BioGRID) [PMID 28514442, 33961781]; SF3B1 (IntAct/BioGRID) [PMID 17353931, 28514442, 33961781]; SF3B2 (IntAct/BioGRID) [PMID 28514442, 33961781].
SNRPN interacts with SF3B3 (IntAct) [PMID 17353931]; SF3B4 (IntAct/BioGRID) [PMID 28514442, 33961781]; SF3B5 (IntAct/BioGRID) [PMID 28514442]; SFN (BioGRID) [PMID 17361185]; SH3GL3 (IntAct/BioGRID/HPRD) [PMID 16169070]; SHANK3 (IntAct/BioGRID) [PMID 21653829]; SKAP2 (IntAct/BioGRID) [PMID 28514442, 33961781]; SLC4A1AP (IntAct/BioGRID) [PMID 28514442, 33961781]; SMN1 (BioGRID/HPRD) [PMID 11713266, 33961781]; SMN2 (BioGRID/HPRD) [PMID 11713266, 33961781]; SNCG (IntAct) [PMID 17353931]; SNRNP200 (IntAct/BioGRID) [PMID 28514442, 33961781]; SNRNP27 (IntAct/BioGRID) [PMID 28514442, 33961781]; SNRNP35 (IntAct/BioGRID) [PMID 28514442, 33961781]; SNRNP40 (BioGRID) [PMID 37689310]; SNRNP48 (IntAct/BioGRID) [PMID 28514442, 33961781]; SNRNP70 (IntAct/BioGRID/HPRD) [PMID 12456665, 28514442, 29802200, 33961781]; SNRPA (IntAct/BioGRID) [PMID 28514442, 33961781, 34133714]; SNRPA1 (IntAct/BioGRID) [PMID 26186194, 28514442, 33961781]; SNRPB (BioGRID/HPRD) [PMID 11713266, 33961781]; SNRPB2 (IntAct/BioGRID/HPRD) [PMID 11149922, 17353931, 28514442, 33961781]; SNRPC (IntAct/BioGRID) [PMID 28514442, 33961781]; SNRPD1 (BIND/IntAct/BioGRID) [PMID 9417867, 28514442, 33961781]; SNRPD2 (IntAct/BioGRID) [PMID 28514442, 33961781]; SNRPD3 (BIND/IntAct/BioGRID) [PMID 9417867, 28514442, 33961781].
SNRPN interacts with SNRPE (IntAct/BioGRID) [PMID 28514442, 33961781]; SNRPF (IntAct/BioGRID) [PMID 28514442, 33961781]; SNRPG (BioGRID) [PMID 28514442, 33961781]; SNRPGP15 (IntAct) [PMID 28514442]; SNU13 (IntAct/BioGRID) [PMID 28514442]; SNUPN (IntAct/BioGRID) [PMID 28514442, 33961781]; STIP1 (BioGRID) [PMID 33239621]; STK16 (IntAct) [PMID 17353931]; SUZ12 (BioGRID) [PMID 24457600]; SYF2 (IntAct/BioGRID) [PMID 28514442, 33961781]; TFIP11 (IntAct/BioGRID) [PMID 28514442, 33961781, 34133714]; TGS1 (IntAct/BioGRID) [PMID 28514442, 33961781]; TOE1 (IntAct/BioGRID) [PMID 28514442, 33961781]; TP53 (IntAct/BioGRID/HPRD) [PMID 16169070]; TRA2A (IntAct/BioGRID) [PMID 28514442]; TRIM31 (BioGRID) [PMID 34650049]; TRIM67 (BioGRID) [PMID 36215168]; TSSC4 (IntAct/BioGRID) [PMID 28514442, 33961781]; TUT1 (IntAct/BioGRID) [PMID 28514442, 33961781]; TXNL4A (IntAct/BioGRID) [PMID 28514442, 33961781]; U2AF2 (HPRD) [PMID 12456665]; UBE2O (BioGRID) [PMID 36273042]; UPF1 (BioGRID) [PMID 18362360]; VRK3 (BioGRID) [PMID 28927264]; WBP4 (IntAct/BioGRID) [PMID 28514442, 33961781].
SNRPN interacts with WDR77 (IntAct/BioGRID) [PMID 28514442, 33961781]; WDR83 (IntAct/BioGRID) [PMID 28514442, 33961781]; XAB2 (IntAct/BioGRID) [PMID 28514442, 33961781]; XRCC6 (BioGRID) [PMID 30585729]; YES1 (IntAct/BioGRID) [PMID 31980649]; ZBTB1 (BioGRID) [PMID 24657165]; ZMAT5 (IntAct/BioGRID) [PMID 28514442, 33961781]; ZRANB1 (BioGRID) [PMID 35944360]; ZRSR2 (IntAct/BioGRID) [PMID 28514442, 33961781].
SNRPN is in a complex with DDX20 (CORUM) [PMID 11149922, 11748230]; DHX9 (CORUM) [PMID 11149922]; GEMIN2 (CORUM) [PMID 11149922, 11748230]; GEMIN4 (CORUM) [PMID 11149922, 11748230]; GEMIN5 (CORUM) [PMID 11748230]; GEMIN6 (CORUM) [PMID 11748230]; GEMIN7 (CORUM) [PMID 11748230]; GTF2B (CORUM) [PMID 11149922]; POLR2A (CORUM) [PMID 11149922]; SNRPA (CORUM) [PMID 11748230]; SNRPB (CORUM) [PMID 11149922, 11748230]; SNRPB2 (CORUM) [PMID 11149922]; SNRPD1 (CORUM) [PMID 11748230]; SNRPD2 (CORUM) [PMID 11748230]; SNRPD3 (CORUM) [PMID 11748230]; SNRPE (CORUM) [PMID 11748230]; SNRPF (CORUM) [PMID 11748230]; SNRPG (CORUM) [PMID 11748230]; TBP (CORUM) [PMID 11149922].